Organism: Gallus gallus
Source: miRDB v6.0
Method: targets predicted by MirTarget, scored from 50 to 100; a score above 80 is most likely real

Predicted targets, score 80 to 90 (75):
MAML1, PDCD6IP, POGLUT1, NUFIP2, PIK3R3, ITPKC, ALDH1A3, LRRCC1, GPR137C, NANP, COL1A2, ZDHHC21, WDR62, MMD, RAB14, MOB4, PEX14, IMPG1, TTLL7, RAD52, RALGPS2, CEP44, P4HB, RBSN, TERF1,
MBOAT1, HECW2, DAPP1, ANKK1, TPK1, NFASC, SOS1, CTNNA1, NCBP2, ZFYVE16, MFSD9, RELCH, CAMLG, KPNA4, MAP4K3, ARPP19, PCDH10, LOC769000, LAMTOR3, ARL1, RBM20, PPP1R15B, RREB1, SOCS5, PREPL,
EEA1, KIF13A, SMAD5, AKAP6, MFN1, CTNND1, NIPAL1, RAB23, VEGFC, TRMT13, ZNF367, ANTXR2, NBEAL1, SNX30, FILIP1L, RALA, TSC22D2, ARFGAP3, CFL2, SDC1, FYCO1, POLR3H, GRIA3, NAB1, UBP1

Predicted targets, score 90 to 100 (51):
DIABLO, ZNF687, UBL3, SNX24, KRAS, AKTIP, FREM1, CAMSAP2, DST, SKIV2L2, RHOH, MED13L, TOM1L2, TPD52L2, AEBP2, ANLN, SYN2, PCDH17, RNF111, IFNGR2, ZFP91, QRICH1, USH2A, SCOC, DVL1,
CELF4, NRXN1, SAYSD1, LPP, CDKN1B, TMED11, NHS, RAB18, GREM2, ATAD1, MIDEAS, MAP1B, MFSD2A, MARCHF8, SPAG9, ATXN1, ELL, HDLBP, TMTC2, ETV1, TUBB1, NDP, YWHAG, ZCCHC6, SNX12,
TNFRSF1A

Transcript models since retired from RefSeq, score 80 or more (58):
- XM_015290471
- XM_015295541
- XM_015285491
- XM_001233098
- XM_015291435
- XM_004936599
- XM_015289489
- XM_015288696
- XM_015278017
- XM_015280609
- XM_015290461
- XM_015283362
- XM_004942673
- XM_015278746
- XM_015296824
- XM_004936054
- XM_015297983
- XM_003640755
- XM_421964
- XM_015283954
- XM_004937931
- XM_015290354
- XM_015295544
- XM_015284715
- XM_004938244
- XM_015295543
- XM_015291438
- XM_015291440
- XM_015285492
- XM_015295542
- XM_015290641
- XM_015290287
- XM_015275967
- XM_015275840
- XM_015276539
- XM_015292359
- XM_015284829
- XM_015295540
- XM_015291436
- XM_015302343
- XM_004941735
- XM_015276826
- XM_015275130
- XM_004944731
- XM_015295547
- XM_015276165
- XM_015288694
- XM_015292358
- XM_015291439
- XM_015285308
- XM_015275962
- XM_015293823
- XM_015295548
- XM_015300056
- XM_015278020
- XM_015275963
- XM_015281412
- XM_015276166

microRNA: gga-miR-122b-5p
